Organism: Rattus norvegicus
Source: Rat Genome Database disease ontology annotations
Evidence codes: ISO sequence orthology

Genes annotated directly (1):
- Cd163 (CD163 molecule): ISO PMID:19664628

Disease: Whipple disease
A chronic systemic infection by a gram-positive bacterium, Tropheryma whippelii, mainly affecting the SMALL INTESTINE but also the JOINTS; CARDIOVASCULAR SYSTEM; and the CENTRAL NERVOUS SYSTEM. The disease is characterized by fat deposits in the INTESTINAL MUCOSA and LYMPH NODES, malabsorption, DIARRHEA with fatty stools, MALNUTRITION, and ARTHRITIS.
Identifier: DOID:8476
Synonyms: intestinal lipodystrophy; Intestinal Lipophagic Granulomatosis; secondary non-tropical sprue; Whipple's disease
Parent terms: is a intestinal disease; is a actinomycosis; is a Malabsorption Syndromes
